Organism: Saccharomyces cerevisiae S288C
Source: Gene Ontology annotations
Aspect: molecular function
Evidence codes: IBA biological aspect of ancestor; IDA direct assay; IEA electronic annotation; IMP mutant phenotype

Genes annotated directly (1):
- ERG2: enables, IDA (part of ergosterol biosynthetic process; has input fecosterol; has output episterol); IMP PMID:18459942; IBA; IEA

GO term: C-8 sterol isomerase activity
Catalysis of the reaction: fecosterol = episterol.
Identifier: GO:0000247
Synonyms: delta-8-delta-7 sterol isomerase activity
Parent terms: is a intramolecular oxidoreductase activity, transposing C=C bonds
